# C-33-A

Organism: Homo sapiens
Source: Harmonizome dataset COSMIC Cell Line Gene Mutation Profiles
Set type: cell line
Association: gene-cell line associations by mutation of gene in cell line
Measurement: gene mutation by data aggregation

Genes (2423):
A2M, AAMP, ABCA13, ABCA2, ABCA3, ABCA7, ABCB10, ABCB5, ABCB6, ABCB7, ABCB9, ABCC10, ABCC12, ABCC5, ABCC8, ABCC9, ABCD1, ABCF1, ABCF2, ABHD14A, ABI1, ABL2, ABLIM2, ABRAXAS1, ABTB3,
ACACB, ACADM, ACADSB, ACAN, ACAP2, ACAT2, ACIN1, ACLY, ACO1, ACOT7, ACSL6, ACSM4, ACTL6B, ACTL7A, ACTL7B, ACTL9, ACTR1A, ACTR1B, ACTR3B, ACTR6, ACVR2A, ACVRL1, ADAM10, ADAM17, ADAMDEC1,
ADAMTS14, ADAMTS15, ADAMTS17, ADAMTS18, ADAMTS3, ADAMTS9, ADAMTSL1, ADAMTSL2, ADAR, ADCK5, ADCY10, ADCY2, ADCY6, ADCY8, ADD1, ADGRD1, ADGRE2, ADGRE5, ADGRG4, ADGRG5, ADGRG7, ADGRL1, ADGRL2, ADGRL3, ADK,
ADM, ADORA1, ADRA1A, ADRA2B, AFAP1L1, AFAP1L2, AFF1, AFF2, AFG3L2, AFM, AFP, AGAP1, AGBL2, AGO4, AGT, AHCTF1, AHCYL1, AHDC1, AHRR, AHSG, AIM2, AKAP12, AKAP3, AKAP6, AKAP8,
AKR1C1, AKT2, AKTIP, ALCAM, ALDH18A1, ALDH1L1, ALDH1L2, ALDH8A1, ALDOA, ALG12, ALG2, ALMS1, ALPK1, ALPK3, ALX4, AMACR, AMMECR1L, AMOTL2, AMPD1, AMY2B, ANAPC10, ANAPC13, ANGPT4, ANGPTL2, ANGPTL5,
ANK2, ANK3, ANKDD1A, ANKLE2, ANKMY1, ANKRD11, ANKRD17, ANKRD2, ANKRD26, ANKRD27, ANKRD62, ANKS6, ANO1, ANO2, ANO8, ANOS1, AP1B1, AP1S1, AP2A1, AP3B1, AP5Z1, APBB1IP, APC, APCDD1L, APIP,
APOB, APOBEC1, APPBP2, APPL1, APRT, AQR, AR, ARAF, ARAP1, ARFIP2, ARG1, ARHGAP19, ARHGAP22, ARHGAP25, ARHGAP27, ARHGAP29, ARHGAP32, ARHGAP35, ARHGAP39, ARHGAP5, ARHGAP8, ARHGDIA, ARHGDIG, ARHGEF10L, ARHGEF11,
ARHGEF12, ARHGEF2, ARHGEF26, ARHGEF4, ARHGEF6, ARID1A, ARID1B, ARID2, ARID4A, ARIH1, ARL6, ARMCX1, ARNT2, ARPC5L, ARRDC1, ASAP2, ASB15, ASCC1, ASCL1, ASNSD1, ASPG, ASXL1, ASXL3, ATAD2, ATAD2B,
ATAT1, ATE1, ATF2, ATG14, ATG2A, ATG7, ATN1, ATOH8, ATP10D, ATP12A, ATP1A1, ATP1A2, ATP2A3, ATP2B2, ATP2B3, ATP5F1C, ATP6V0A2, ATP8A2, ATP8B1, ATP9A, ATPAF2, ATRIP, ATXN7L1, AUTS2, AVEN,
AVL9, B3GALT1, B3GNT2, B4GALNT3, B4GALT7, B9D1, BABAM2, BACE2, BACH2, BAG3, BAG5, BAG6, BAHCC1, BAHD1, BAIAP3, BANK1, BANP, BCCIP, BCL2A1, BCLAF1, BCORL1, BCS1L, BEND2, BEST3, BET1L,
BICC1, BICD2, BIRC6, BLK, BLTP3B, BMAL1, BMP1, BMP2K, BMP7, BMP8A, BMPER, BMPR1A, BMS1, BRAF, BRAT1, BRCA2, BRD8, BRD9, BRF1, BRMS1L, BRWD1, BSCL2, BSG, BSX, BTAF1,
BTBD19, BTBD6, BTBD9, BTN3A3, BUB3, BZW2, C1QL3, C1QTNF2, C1QTNF6, C1QTNF9B, C1R, C1S, C2CD2, C2CD5, C3, C4BPA, CA10, CA2, CA4, CAB39, CACNA1B, CACNA1C, CACNA1E, CACNA1F, CACNA1G,
CACNA1H, CACUL1, CADM2, CALD1, CAMK4, CAMKV, CAMSAP1, CAMSAP3, CANT1, CAPN11, CAPN13, CAPN15, CAPS2, CARM1, CARMIL1, CARS1, CASK, CASKIN1, CASP1, CASP2, CASZ1, CATSPER3, CATSPER4, CATSPERD, CBLL1,
CBLL2, CBLN4, CCDC146, CCDC157, CCDC17, CCDC191, CCDC57, CCDC60, CCDC73, CCDC87, CCDC88A, CCDC88C, CCDC9, CCKBR, CCNF, CCNK, CCNQ, CCSAP, CD163, CD22, CD2AP, CD4, CDC34, CDC42BPB, CDCA2,
CDH1, CDH13, CDH15, CDH22, CDH26, CDH3, CDH7, CDH9, CDHR1, CDHR3, CDK10, CDK17, CDK5RAP2, CDK5RAP3, CDON, CDRT15, CDS1, CDS2, CDT1, CEACAM19, CEACAM4, CELSR1, CEMIP2, CENPC, CENPE,
CENPT, CEP112, CEP135, CEP162, CEP170B, CEP20, CEP290, CEP295, CEP57, CEP76, CERS5, CFAP43, CGB2, CGGBP1, CHD1L, CHD7, CHGA, CHL1, CHPF, CHRM3, CHST11, CHST12, CHST15, CHSY3, CILK1,
CILP, CILP2, CLASRP, CLCN2, CLDN11, CLDN15, CLDN4, CLDN5, CLEC1A, CLIP2, CLIP3, CLK2, CLK3, CLN3, CLPB, CLPX, CLSTN2, CLU, CLUH, CNGA3, CNGA4, CNGB1, CNKSR1, CNKSR3, CNTLN,
CNTN1, CNTN3, CNTNAP3B, CNTRL, COG1, COL11A2, COL14A1, COL15A1, COL17A1, COL18A1, COL1A1, COL20A1, COL27A1, COL2A1, COL3A1, COL4A4, COL4A5, COL4A6, COL5A2, COL6A1, COL6A3, COL6A6, COL7A1, COL9A3, COLEC12,
CORIN, CORO1C, COX18, COX6C, CPAP, CPEB2, CPNE2, CPNE6, CPNE8, CPNE9, CR1, CRACD, CREBBP, CREBL2, CREBZF, CRHR2, CRIM1, CRIPAK, CROCC, CRTC1, CRYBG1, CSF1, CSF1R, CSMD1, CSMD2,
CSPP1, CSTF1, CSTF2, CT47B1, CT62, CTCF, CTDNEP1, CTDP1, CTNNB1, CTNND2, CTRL, CTSB, CTSW, CTTNBP2, CTTNBP2NL, CTU2, CUBN, CUL2, CUL4A, CUL4B, CUL5, CUL7, CUX1, CUX2, CWC25,
CWF19L1, CWF19L2, CXADR, CXCL3, CYB561D2, CYB5R2, CYB5R4, CYP11B2, CYP26B1, CYP2A7, CYP2A7P1, CYP3A5, CYP4F2, CYP4Z1, DAB2IP, DAGLA, DARS2, DAXX, DBP, DCAF11, DCAF15, DCC, DCHS2, DCLRE1A, DCST1,
DCTN5, DCTPP1, DDR1, DDR2, DDX1, DDX11, DDX21, DDX31, DDX41, DDX42, DDX46, DDX50, DDX54, DDX60, DDX60L, DEAF1, DEDD2, DENND1A, DENND1C, DENND4B, DENND5A, DEPDC5, DGCR6L, DGKA, DHODH,
DHRS7, DHX30, DHX34, DHX35, DHX37, DHX57, DHX9, DIDO1, DIP2A, DIP2C, DIS3, DIS3L2, DKK1, DLG5, DLGAP2, DLL1, DMAP1, DMBT1, DMD, DMPK, DMTF1, DNAAF4, DNAAF5, DNAH1, DNAH11,
DNAH12, DNAH17, DNAH2, DNAH3, DNAH6, DNAI4, DNAJB11, DNAJB13, DNAJB7, DNAJC10, DNAJC2, DNAJC21, DNAL1, DNM3, DNMT3B, DOCK2, DOCK3, DOCK7, DOLK, DOP1A, DOP1B, DPF1, DPH1, DPP3, DPP6,
DPYD, DRC1, DRC4, DSC1, DSC2, DSCAM, DSCAML1, DSEL, DSN1, DST, DSTYK, DTHD1, DTWD2, DTX4, DUS3L, DVL3, DYNC1H1, DYNC2I1, EBF3, EBPL, ECE1, EEF1A1, EEF1A2, EEF2, EFL1,
EGFL7, EGFR, EGLN1, EGLN2, EGR1, EHBP1, EHMT1, EIF2AK1, EIF2B4, EIF2B5, EIF3M, EIPR1, ELL3, ELMO3, ELOF1, EMILIN1, EMILIN2, EML1, EML2, ENGASE, ENO4, ENOSF1, ENOX1, ENPP5, ENTPD4,
ENTR1, EP300, EP400, EPB41, EPB41L3, EPB41L4A, EPB41L5, EPC1, EPHA3, EPHB2, EPM2A, EPN3, EPPK1, EPS8, EPX, ERBB4, ERC2, ERCC4, ERI3, ERLIN1, ESCO1, ESPL1, ESRP1, ESS2, ESYT3,
ETAA1, ETFBKMT, ETFRF1, ETNK1, ETNPPL, ETV1, ETV4, EVC, EVI2B, EVPL, EVX2, EXD3, EXO1, EXOC1, EXOC3L2, EXOC8, EXPH5, EYA1, EYA2, EYA4, F11, FAM111A, FAM114A2, FAM117A, FAM120A,
FAM133B, FAM13A, FAM184A, FAM53C, FAM91A1, FAN1, FANCG, FARP1, FARP2, FARSA, FASTKD1, FASTKD3, FAT1, FAT2, FAT3, FAT4, FBN1, FBN3, FBXL19, FBXL6, FBXO17, FBXO21, FBXO24, FBXO27, FBXO34,
FBXO5, FBXW7, FCGBP, FCHSD1, FCN3, FCRL1, FCSK, FDX1, FGD4, FGGY, FHIP1A, FHIP2A, FHL1, FIBCD1, FICD, FILIP1L, FIZ1, FKBP1C, FKBP8, FKBP9, FLG, FLII, FLNA, FLNC, FLOT1,
FLT1, FLT4, FLYWCH1, FMNL3, FN1, FNIP2, FNTB, FOCAD, FOXI1, FOXJ1, FOXJ3, FOXO3, FOXRED2, FRAS1, FRG2C, FRMD7, FRMPD1, FRMPD4, FRS2, FRYL, FSD1, FSTL4, FTH1P19, FURIN, FUT6,
FUT8, FYB1, FYCO1, FZD2, FZD6, FZD8, FZR1, GAA, GAB2, GABPB2, GABRR2, GADL1, GALC, GALNT18, GALNTL5, GAPVD1, GARIN3, GAS6, GAS7, GATAD2A, GBA2, GBP6, GCA, GCLC, GCN1,
GDF2, GDF5, GEMIN5, GEMIN7, GFI1B, GGTLC1, GGTLC2, GIGYF1, GIMAP5, GIPC2, GIT2, GJB1, GK2, GLB1L3, GLCE, GLI1, GLI2, GLIS3, GLO1, GLRX3, GLT8D2, GLTPD2, GLYR1, GNAS, GNAT2,
GNE, GNL3L, GNPAT, GNPNAT1, GNS, GOLGA8F, GORAB, GPAM, GPAT3, GPATCH1, GPC4, GPCPD1, GPR101, GPR157, GPR158, GPR162, GPR17, GPR20, GPR4, GPR61, GPRASP1, GPRASP2, GPRC6A, GPS2, GRAMD1A,
GRAP, GRB14, GREB1, GRIA2, GRIA4, GRID2IP, GRIN2A, GRIP2, GRK2, GRM1, GSE1, GSG1, GSS, GSTCD, GTF2F1, GTF2H1, GTF2IRD1, GTSF1L, GUCA1A, GUCY2C, GUCY2D, GUSB, GYPE, GYS1, H2AC12,
H2BW2, H3C7, H4C11, H4C4, HAS2, HAS3, HAUS1, HAUS4, HDAC4, HDHD5, HEATR1, HEATR4, HEATR6, HECA, HECW1, HELB, HELLS, HERC2, HERC3, HEXB, HEXD, HHIP, HHIPL1, HIPK3, HIPK4,
HKDC1, HLA-C, HLA-DMB, HLA-DQB2, HLA-G, HMBS, HMGN5, HMOX1, HNF1B, HNF4A, HNRNPH1, HNRNPUL1, HOXA13, HOXB13, HOXB9, HOXD1, HPCAL1, HPD, HPS3, HRH1, HRH4, HS3ST3A1, HSD17B12, HSDL1, HSDL2,
HSF4, HSPA14, HSPA1L, HSPA9, HSPB9, HSPG2, HTR6, HTT, HUWE1, HYDIN, HYKK, HYOU1, IBTK, ICAM2, ICAM5, ICOS, IDH3B, IDH3G, IDO1, IFITM10, IFNA13, IFNA7, IFNE, IFNGR2, IFNL3,
IFRD2, IFT122, IFT38, IFT52, IGF2, IGFLR1, IGSF10, IGSF21, IKBKE, IL13RA1, IL16, IL17RD, IL22, IL22RA1, IL2RB, ILK, ING1, INPP5K, INPPL1, INSR, INSRR, INSYN2A, INTS1, INTS11, INTS3,
INTS4, INTS6, INTS6L, INTS9, IPO7, IPO8, IPPK, IQCE, IQCJ-SCHIP1, IQGAP2, IQSEC1, IQSEC3, IRAG1, IRAK2, IRS4, ISLR, ITGA1, ITGA2B, ITGA6, ITGA7, ITGAM, ITGB4, ITGB6, ITIH5, ITPKB,
ITPR1, IWS1, IZUMO1, JAK1, JAKMIP1, JAKMIP2, JAKMIP3, JAM3, JARID2, JCAD, JDP2, JMJD1C, JMJD6, JMJD8, JPH2, KATNAL1, KATNIP, KBTBD6, KBTBD7, KCNA3, KCNA4, KCNA5, KCNB2, KCNC1, KCND3,
KCNE5, KCNF1, KCNG4, KCNIP2, KCNIP3, KCNK15, KCNK9, KCNMA1, KCNQ3, KCNS1, KCNT1, KCTD15, KDM2A, KDM2B, KDM5A, KDM5B, KDM6A, KEAP1, KERA, KHNYN, KIAA0513, KIAA0753, KIAA0930, KIAA1217, KIAA1328,
KIAA1549, KIAA1614, KIAA1671, KIDINS220, KIF11, KIF13B, KIF14, KIF15, KIF1A, KIF1B, KIF1C, KIF21A, KIF22, KIF26B, KIF4A, KIF5C, KIF6, KIRREL1, KLC2, KLC3, KLHDC3, KLHL13, KLHL17, KLHL25, KLHL26,
KLHL4, KLK2, KLRC2, KMT2D, KMT5B, KPNA3, KRT19, KRT33A, KRT39, KRT4, KRT74, KRT77, KRT86, KRTAP4-5, KRTAP5-1, L3MBTL3, L3MBTL4, LAMA1, LAMA2, LAMA3, LAMA5, LAPTM5, LARP1, LARS1, LATS2,
LAX1, LCMT2, LDB3, LDHC, LDLR, LDLRAP1, LDOC1, LIG1, LILRA4, LIN52, LINC00544, LIPM, LIX1, LMBRD1, LMNA, LNX2, LONP1, LONRF1, LOXHD1, LOXL3, LOXL4, LPA, LPCAT2, LPIN1, LRATD2,
LRFN1, LRP11, LRP2, LRRC14, LRRC27, LRRIQ3, LRRK1, LRRN2, LRRN4CL, LRRTM3, LSM14B, LSP1, LSR, LTF, LTN1, LUC7L3, LUZP1, LYN, LYSMD2, LYST, LZTS3, MACF1, MACROD2, MAD2L2, MADD,
MAFG, MAG, MAGED1, MAGEE1, MAGEE2, MAMSTR, MAP1A, MAP1B, MAP1LC3B, MAP3K12, MAP3K13, MAP3K15, MAP3K2, MAP3K5, MAP3K6, MAP4, MAP4K4, MAP4K5, MAP7D3, MAPK8IP1, MAPKBP1, MARK3, MAST1, MAST3, MASTL,
MATK, MATN4, MAVS, MB21D2, MBD1, MBD5, MBNL3, MBTPS2, MC5R, MCAM, MCM3, MCM3AP, MCM4, MCM9, MCUB, MDM4, MDN1, ME1, MEAF6, MECR, MED12, MED13, MED16, MEGF10, MEGF6,
MEGF8, MEI1, MEMO1, MEPE, METTL17, METTL25B, MFRP, MFSD12, MGAM, MGRN1, MIA3, MICAL3, MICALL2, MID1, MID2, MIER3, MIGA1, MINAR1, MIOS, MKI67, MLLT1, MLXIP, MLXIPL, MMP10, MMP14,
MMP15, MMP16, MMP24, MNMIP1, MNT, MNX1, MOB3A, MOCOS, MON1B, MORC2, MORC4, MPEG1, MPG, MPND, MPP2, MPP3, MPPE1, MPRIP, MRGPRX1, MRI1, MROH7, MRPL24, MRPL37, MRPL38, MRPL44,
MRPL54, MRPS22, MSH2, MT4, MTCL2, MTERF1, MTHFSD, MTM1, MTMR4, MTMR8, MTRR, MTUS1, MUC12, MUC16, MUC19, MUC3A, MUC3B, MUC4, MUC5AC, MUC5B, MUC6, MVP, MX1, MXD4, MXRA5,
MYBPC2, MYBPC3, MYBPH, MYCL, MYH11, MYH8, MYL6B, MYLK, MYO10, MYO16, MYO18B, MYO19, MYO1D, MYO1E, MYO1F, MYO3A, MYO5B, MYO6, MYO7A, MYOF, MYOT, MYOZ2, MYT1L, NAA16, NAA80,
NAALAD2, NAB2, NAGA, NALCN, NAMPT, NAPRT, NARS1, NASP, NAV1, NAV2, NAV3, NBAS, NBEAL1, NBEAL2, NBPF12, NBPF14, NBPF20, NCAM1, NCAN, NCAPH, NCBP1, NCKAP5L, NCOA6, NCOA7, NCOR1,
NCOR2, NCR1, NDST1, NDST3, NDST4, NECAB2, NEDD4, NEDD9, NEFL, NEK11, NEK2, NELFA, NEMP1, NEUROD4, NFASC, NFATC1, NFATC4, NFE2L1, NFKB2, NFKBID, NGFR, NHEJ1, NHS, NID1, NINJ2,
NIPBL, NIPSNAP3A, NKD2, NKTR, NLGN3, NLRP14, NLRP3, NLRP4, NLRP5, NLRP8, NLRP9, NMT1, NNMT, NOD1, NOLC1, NOS1, NOS3, NOTCH1, NOTCH3, NOX5, NPAS3, NPRL3, NPTN, NPY2R, NR2C1,
NR4A2, NRF1, NRN1L, NRXN2, NSMCE1, NSUN6, NT5DC2, NT5DC3, NTF3, NUB1, NUDT1, NUDT16, NUMA1, NUP107, NUP160, NXF3, NXPE4, NXPH1, NXPH4, OAS2, OBSCN, OCRL, ODC1, OGA, OGDH,
OGDHL, OGFR, OGG1, OLFM1, OLFM2, OLFML2B, ONECUT1, OPA1, OPRL1, OPTN, OR10A6, OR10G7, OR10G9, OR10H1, OR10H2, OR10H5, OR10J5, OR10P1, OR14A16, OR1L3, OR1M1, OR2A4, OR2C1, OR2T8, OR4A13P,
OR4A5, OR4C46, OR4E2, OR4K14, OR52N4, OR5AN1, OR5D14, OR5H15, OR5K3, OR6C4, OR6K6, OR8B3, OR8I2, OR8J3, OR9G1, OSBPL1A, OSGEPL1, OSM, OSMR, OTC, OTX2, OVGP1, OXCT1, OXCT2, P2RX4,
P2RY11, P2RY13, P4HA2, P4HA3, PADI1, PADI3, PAF1, PALB2, PALM2AKAP2, PAN2, PANX3, PAPOLA, PAPPA, PAQR6, PAQR9, PARD3, PARD6A, PAX6, PAX7, PAX8, PCDH10, PCDH11X, PCDH12, PCDH15, PCDH18,
PCDHA11, PCDHA3, PCDHA5, PCDHA6, PCDHB10, PCDHB13, PCDHB18P, PCDHB7, PCDHB8, PCDHGA12, PCDHGA5, PCDHGA6, PCDHGA8, PCDHGB1, PCDHGB3, PCED1B, PCF11, PCGF3, PCID2, PCK2, PCM1, PCNX1, PCNX2, PCNX3, PDE10A,
PDE4DIP, PDGFC, PDS5B, PDXDC1, PDZD7, PEDS1, PEDS1-UBE2V1, PEG3, PELI1, PER1, PGAM4, PGBD1, PGBD2, PGLYRP3, PGM2L1, PHC1, PHC1P1, PHF2, PHF21A, PHF7, PHIP, PHLPP1, PIAS3, PIBF1, PIGO,
PIGQ, PIGU, PIK3C2A, PIK3CA, PIK3CD, PIK3IP1, PIKFYVE, PIWIL3, PKD1, PKD1L1, PKD1L2, PKD2L2, PKDREJ, PKHD1L1, PLA2G4A, PLA2G4D, PLA2G4E, PLB1, PLBD1, PLCB3, PLCB4, PLCD1, PLCH2, PLCL1, PLD2,
PLD5, PLEC, PLEKHA5, PLEKHA6, PLEKHA7, PLEKHG1, PLEKHG2, PLEKHG6, PLEKHH2, PLEKHS1, PLIN3, PLOD3, PLPP4, PLPPR2, PLS3, PLXNA3, PLXNA4, PLXNB1, PLXNB2, PLXND1, PM20D1, PNISR, PNKP, PNLDC1, PNLIP,
PNMA1, PNRC1, POF1B, POGLUT3, POGZ, POLD1, POLG, POLM, POLQ, POLR1C, POLR2A, POLRMT, POM121, POM121C, POM121L2, POMGNT1, POMT1, POP4, POP7, PORCN, POU5F1B, PPAN-P2RY11, PPARD, PPARGC1B, PPCS,
PPFIA1, PPFIA3, PPFIA4, PPL, PPM1H, PPM1J, PPP1R12A, PPP1R16B, PPP1R1C, PPP1R3A, PPP1R3D, PPP2R3C, PPP2R5D, PPP3CB, PPP3R2, PPP4C, PRAF2, PRAG1, PRDM10, PRDM15, PREP, PREX2, PRKAG3, PRKCE, PRKCG,
PRKD2, PRKG2, PRLHR, PRMT3, PRMT5, PROC, PROM1, PRPF40A, PRPF6, PRPF8, PRPS2, PRR12, PRR14, PRR16, PRR3, PRRC1, PRRC2B, PRRC2C, PSAP, PSD, PSD3, PSMB4, PSMB7, PTBP1, PTCH2,
PTCRA, PTDSS1, PTEN, PTGDR2, PTK2, PTPN13, PTPN14, PTPN21, PTPN23, PTPN5, PTPRC, PTPRCAP, PTPRF, PTPRG, PTPRJ, PTPRK, PTPRN, PTPRS, PTPRT, PTPRZ1, PTTG2, PUS10, PUS7, PWP2, PWWP3B,
PXYLP1, PYCR3, QARS, QRFPR, QRICH1, QSER1, R3HDM2, RAB11FIP1, RAB24, RAB33A, RAB40B, RABEP1, RABGAP1, RACK1, RAD1, RAD54L, RAD9A, RADIL, RALGAPA2, RALGAPB, RALGDS, RANBP1, RANBP2, RAPGEF5, RAPGEF6,
RASA2, RASD1, RASGRF1, RASIP1, RASSF1, RAX, RB1, RBBP5, RBM12B, RBM18, RBM28, RBM47, RBMXL3, RBP3, RBPMS2, RC3H1, RCC2, RDH8, RDX, RECQL4, REEP1, REEP4, RELN, REPIN1, REST,
RETREG3, RFC2, RFLNB, RGL1, RGMA, RGS14, RHBG, RHCE, RHOA, RHOT1, RIC1, RIC8A, RIMBP2, RIMBP3, RIMS4, RIN2, RIOK3, RIPK2, RIPOR1, RIT1, RMND5A, RNASE8, RNASEL, RNF10, RNF144B,
RNF157, RNF17, RNF213, RNF25, RNF31, RNF40, RNF41, RNMT, RNPEP, ROBO1, ROBO2, ROBO3, ROR1, RORB, RPA1, RPAP1, RPL22, RPL4, RPN1, RPRD2, RPRML, RPS15, RPS3, RPS6KA4, RPUSD2,
RRAD, RRP12, RSF1, RSPH1, RSPH4A, RTL1, RTL5, RTL8B, RTL9, RTN3, RTN4R, RTN4RL1, RUFY2, RUFY3, RUNX1T1, RUVBL2, RWDD2B, RYR1, RYR3, S100A10, S100A7P3, SACK1B, SACS, SAFB2, SALL2,
SALL3, SALL4, SAMD9, SAMHD1, SAP18, SARDH, SART3, SASH1, SBNO1, SCAF1, SCAF11, SCAMP4, SCAMP5, SCGB2A2, SCHIP1, SCLT1, SCN11A, SCN4A, SCNN1G, SCTR, SDF2L1, SDK1, SDK2, SEC11C, SEC16A,
SEC31A, SEMA3E, SEMA4A, SEMA4C, SEMA5A, SEMA6C, SEMA7A, SENP6, SEPHS2, SEPTIN11, SEPTIN12, SERINC2, SERPINC1, SETBP1, SETD1A, SETD1B, SETD2, SETD6, SETMAR, SETX, SF3A2, SF3B4, SFMBT2, SGCD, SGK1,
SGO2, SGSM2, SGSM3, SGTA, SH2B1, SH2D2A, SH3BP4, SH3GL1, SH3PXD2A, SH3RF2, SH3TC1, SHANK2, SHANK3, SHPK, SHROOM1, SIDT2, SIGLEC12, SIGLEC14, SIK3, SIPA1L2, SIPA1L3, SKA3, SLA2, SLAMF7, SLC12A6,
SLC12A8, SLC12A9, SLC13A4, SLC13A5, SLC15A5, SLC17A1, SLC17A2, SLC17A4, SLC17A9, SLC18A2, SLC19A3, SLC20A1, SLC22A4, SLC22A6, SLC22A8, SLC23A1, SLC23A2, SLC24A5, SLC25A3, SLC25A40, SLC25A43, SLC26A4, SLC27A1, SLC27A4, SLC29A1,
SLC2A6, SLC2A8, SLC35A1, SLC35B2, SLC35F5, SLC35H1, SLC36A2, SLC38A1, SLC38A4, SLC38A7, SLC39A10, SLC39A3, SLC3A1, SLC44A5, SLC46A2, SLC4A1, SLC4A4, SLC5A2, SLC5A4, SLC68A1, SLC6A2, SLC6A5, SLC6A7, SLC71A2, SLC7A1,
SLC7A14, SLC7A4, SLC8A1, SLC8A3, SLC9A1, SLC9A7, SLC9B2, SLC9C1, SLC9C2, SLCO4C1, SLF1, SLIT2, SLIT3, SLITRK2, SLITRK4, SLITRK6, SMAD5, SMAD9, SMARCA4, SMARCAL1, SMARCD3, SMC1B, SMCHD1, SMG1, SMG5,
SNAP29, SND1, SNED1, SNRNP200, SNX17, SNX4, SNX8, SOCS6, SOX13, SOX17, SOX5, SP2, SPAG17, SPDYE1, SPEG, SPG11, SPIDR, SPINK5, SPIRE2, SPO11, SPRTN, SPSB1, SPTAN1, SPTBN1, SPTBN4,
SRCIN1, SRPK2, SRPRA, SSBP4, SSH1, SSTR1, SSTR3, SSTR4, ST18, ST8SIA4, STAB1, STAC3, STAG3, STAMBPL1, STARD3NL, STAT4, STIM2, STING1, STIP1, STMN1, STMN2, STMN4, STN1, STT3A, STXBP2,
STXBP5, STYXL2, SULF2, SULT1B1, SUN1, SUN3, SUPT16H, SUPT6H, SUSD2, SUSD5, SUSD6, SV2A, SVIL, SWT1, SYCP2, SYF2, SYNE2, SYNGAP1, SYNGR4, SYNPO2, SYT16, SYT3, SYVN1, TACR2, TAF1A,
TAF1L, TAF8, TALDO1, TANGO6, TAS2R10, TAS2R41, TASOR, TBC1D13, TBC1D2, TBC1D9, TBC1D9B, TBCK, TBX1, TBX18, TBX2, TBX3, TBX4, TBXAS1, TBXT, TCF4, TCOF1, TCP10L2, TCP10L3, TDH, TDRD12,
TDRD6, TDRD9, TEAD2, TEKT5, TENM2, TENM4, TENT5B, TENT5D, TES, TEX10, TEX101, TEX11, TEX13A, TEX13B, TEX2, TFAP2A, TFE3, TFG, TFIP11, TGFB1, TGS1, TH, THADA, THAP4, THAP5,
THAP7, THBS1, THBS2, THEM5, THOC2, THOC7, THSD4, THUMPD2, TIAM1, TIAM2, TIPARP, TJP1, TJP2, TLE1, TLK2, TLN1, TLR6, TM7SF2, TMBIM6, TMCO6, TMEM128, TMEM131, TMEM132B, TMEM132D, TMEM135,
TMEM143, TMEM150B, TMEM181, TMEM190, TMEM201, TMEM33, TMEM38A, TMEM63C, TMEM79, TMEM81, TMEM94, TMPO, TMPRSS11F, TMPRSS15, TMPRSS6, TMPRSS9, TMX1, TNC, TNFAIP1, TNFAIP3, TNFRSF19, TNFSF8, TNIK, TNIP1, TNKS2,
TNN, TNNC1, TNNT3, TNPO3, TNRC6B, TNRC6C, TNXB, TOB2, TOLLIP, TOM1, TOM1L2, TOP1, TOP3A, TOP3B, TOX2, TP53, TP53BP2, TPCN1, TPM1, TPR, TPRA1, TPST2, TPTE2, TPX2, TRAF1,
TRAK1, TRAM1, TRAM1L1, TRAP1, TRAPPC10, TRAPPC8, TREML2, TRERF1, TRIM15, TRIM16, TRIM25, TRIM28, TRIM35, TRIM41, TRIM42, TRIM45, TRIM46, TRIM66, TRIM7, TRIM9, TRIO, TRIP12, TRIP13, TRIP6, TRMT1,
TRPA1, TRPC3, TRPC5, TRPM2, TRPM3, TRPM6, TRPS1, TRPV3, TRPV5, TRPV6, TRRAP, TSC1, TSC22D4, TSHZ2, TSLIG3B, TSPAN11, TSPAN2, TSPEAR, TSPOAP1, TSPYL6, TSSK3, TTC16, TTC21B, TTC28, TTF2,
TTK, TTLL3, TTLL4, TTLL7, TTN, TUBA3D, TUBB2B, TUBE1, TUBGCP6, TUFM, TULP4, TXLNB, U2SURP, UBA6, UBAP1, UBE2L6, UBE3B, UBE3C, UBN1, UBQLN3, UBR2, UBR4, UBR5, UCN3, UFSP2,
ULBP2, UMODL1, UNC5A, UNC80, UNC93B6, UNK, UPF1, UPF3B, UQCR10, URB2, URGCP, USE1, USH1C, USH2A, USP19, USP20, USP32, USP34, USP35, USP40, USP46, USP49, UTP20, UTRN, UVRAG,
UVSSA, VAMP2, VAMP4, VAPB, VARS1, VAV2, VCAM1, VCAN, VCF2, VCX, VDR, VEPH1, VIL1, VIPR2, VIRMA, VIT, VNN2, VPS13A, VPS13C, VPS13D, VPS16, VPS18, VPS35, VPS37B, VPS41,
VPS52, VRK2, VSIG10, VWA3A, VWA5B1, VWA8, VWF, WASHC5, WDFY1, WDPCP, WDR25, WDR27, WDR3, WDR33, WDR41, WDR47, WDR55, WDR62, WDR77, WDR90, WFIKKN1, WHR1, WIF1, WNK2, WNT1,
WNT11, WT1, WWC3, WWP1, XDH, XIRP2, XKR6, XPO4, XPR1, XRCC1, YARS1, YJEFN3, YJU2, ZBTB11, ZBTB21, ZBTB22, ZBTB3, ZBTB32, ZBTB40, ZBTB48, ZBTB7A, ZBTB7C, ZC3H12B, ZC3H6, ZCCHC12,
ZCCHC14, ZCCHC8, ZDHHC5, ZDHHC8, ZFC3H1, ZFHX3, ZFHX4, ZFP1, ZFP2, ZFP37, ZFP64, ZFP69B, ZFP90, ZFPL1, ZFPM2, ZFR2, ZFYVE1, ZIM2, ZKSCAN1, ZKSCAN7, ZMPSTE24, ZMYM1, ZMYND8, ZNF10, ZNF124,
ZNF146, ZNF160, ZNF175, ZNF197, ZNF227, ZNF234, ZNF236, ZNF30, ZNF324, ZNF337, ZNF347, ZNF362, ZNF37A, ZNF407, ZNF410, ZNF423, ZNF432, ZNF441, ZNF460, ZNF480, ZNF497, ZNF506, ZNF516, ZNF541, ZNF548,
ZNF572, ZNF575, ZNF577, ZNF583, ZNF600, ZNF606, ZNF609, ZNF618, ZNF619, ZNF620, ZNF624, ZNF638, ZNF646, ZNF649, ZNF653, ZNF655, ZNF665, ZNF672, ZNF696, ZNF697, ZNF730, ZNF746, ZNF75A, ZNF768, ZNF770,
ZNF777, ZNF780A, ZNF783, ZNF791, ZNF793, ZNF8, ZNF800, ZNF804B, ZNF808, ZNF839, ZNF844, ZNG1A, ZPR1, ZRANB2, ZRANB3, ZRSR2, ZSCAN12, ZSCAN20, ZSCAN29, ZUP1, ZWILCH, ZXDB, ZZEF1
